Organism: Dictyostelium discoideum
Source: Gene Ontology annotations
Aspect: cellular component
Evidence codes: IBA biological aspect of ancestor

Genes annotated directly: part of, IBA (4):
- DDB_G0276239 (Sec1-like family protein)
- DDB_G0282017 (Sec1-like family protein)
- vps33 (Sec1-like family protein)
- vps8 (RING zinc finger-containing protein)

GO term: CORVET complex
A multimeric protein complex that acts as an endosomal tethering complex (CORVET = class C core vacuole/endosome tethering) by cooperating with Rab GTPases to capture endosomal vesicles and trap them prior to the action of SNAREs; the complex is involved in endo-lysosomal biogenesis and required for transport between endosome and vacuole. The Saccharomyces cerevisiae complex contains Vps8p, Vps3p, Pep5p, Vps16p, Pep3p, and Vps33p.
Identifier: GO:0033263
Parent terms: is a vesicle tethering complex; part of endosome
